# UACC257

Organism: Homo sapiens
Source: Harmonizome dataset DepMap CRISPR Gene Dependency
Set type: cell line
Association: gene-cell line associations by sensitivity of cell line to gene knockdown
Measurement: relative cell proliferation

Melanoma cell line (Cancer Dependency Map)

Genes (685):
CFAP20DC, GPR3, FAM217A, OR13C9, ARNT2, FBXO16, RBKS, ICAM4, HTR2B, GSC, ST3GAL5, PLSCR5, CRISPLD2, SLC4A11, YDJC, NAV2, ADCYAP1, RHOV, IRF7, OR13C5, KIF9, PITPNA, KRTAP3-3, AHRR, AREG,
SYTL1, ADAM8, TRIM49B, CFAP206, RNF214, TMTC2, CLN8, LMAN1L, CYP3A4, PIK3C2G, LRIF1, SEZ6L, REEP4, MUSK, ATP6V0A4, ZNF557, NUTM2F, SLC16A11, MYOZ3, ZCCHC3, RCAN3, ANTXR1, PAX3, SEMA5A, VSIG2,
FOXO4, ADCY6, TNK1, CCDC8, PGAM4, TPBGL, DHRS7C, RAVER1, OR52K2, CNTNAP4, CCDC14, ZNF701, HDDC3, EGFL8, SLC5A2, TMC3, MITF, ODAD3, ANKDD1A, PSG9, THEMIS2, PM20D2, CD300C, RCAN1, LSM1,
DUSP21, FAP, CX3CR1, FOXN4, TACR1, PER1, NUDT16, GFRAL, BMP8B, DEFB135, AGBL5, NSUN3, PRDM5, CEMP1, GALNT14, UTF1, TSGA13, MLF2, EMP3, C1QTNF6, CLIP2, LRRC8E, CRTC3, ANKRD42, KRT71,
AKR7A3, CLEC12B, CDYL2, GPRC5B, CHRNB3, RORB, KIF19, PRSS37, TBC1D16, CELSR3, RNF166, CCIN, REG1A, SLC35F1, LDHC, SETD6, TM4SF18, WNT5B, UGT1A5, IL10RA, LHX6, RBPMS2, KLHL14, NRSN1, HIP1,
MTNR1B, SLC22A6, ALOX12, OXT, CTSD, MPI, SVEP1, ZNF462, PRSS35, EBF4, TFAP2A, DUSP4, FLRT3, CYP2U1, NCR1, SDR9C7, HIF3A, OR6K2, CHLSN, HSPB1, CNGA4, A1BG, VDR, PRDM2, TAFA3,
AGL, PRAMEF14, CD14, UBXN7, SIGLEC5, CLK3, TMEM255B, ETFA, LY6D, KCNJ16, GARIN2, OR5H2, ABCA3, SLC25A34, DXO, SYT17, NAA40, ULK3, C18orf63, CABP5, NUP210L, NELL2, ZNF333, ESYT1, RLN3,
PENK, PDGFRL, STON2, ASIC4, DNAH6, RTL1, OR9Q1, VSIG8, PARP9, CAMK2D, OR1C1, DRAM1, GEM, ESRRG, PDIA3, TRPV3, HADH, TNXB, TM4SF19, SEMG1, GSC2, SLFN12L, EEF1A2, IRF4, ADAMTSL2,
PRTN3, GRIK4, SMOC1, ATG16L2, STIMATE, PMS1, GDF11, UGT1A1, USP30, EREG, ACCS, TMEM181, KRTCAP3, ELAVL4, SLIT3, MOG, ZBTB47, NNAT, FAM110A, NKAPL, FBXO15, BTBD18, SCGB2A2, BTBD16, LYPLA1,
BRAF, COX8C, GNA15, SLC6A14, CLIC2, OR51G2, MYO3B, MYL2, KRTAP4-6, GBP2, MYH1, SERPINA7, FBXL8, CRY1, ZNF317, ZNF260, ZNF532, RHOXF1, GGT5, ERO1B, PTPN3, PDXP, SYT2, GXYLT1, MC5R,
ABCD3, AK3, SHISA3, C6, LUM, TMPPE, TWF2, PCDHGA10, PZP, NPFFR1, MAML2, SMCHD1, COL24A1, EVA1C, ADNP, NQO1, DBI, WNT8B, SLC30A4, KYAT1, GIMAP1, BCL7C, CCNI2, ZRANB3, DISP1,
GPR183, APEX1, SOX10, FZD10, CFAP299, ACVR1C, INO80E, C21orf58, PNLIPRP1, SCGB1A1, FEZF1, SH3BP5, CACNG7, PCDHB4, GNRH1, ZSCAN4, ABHD14B, GP9, PLXNB3, GPR50, LRRK1, GREB1L, S100A3, NELL1, SIRT5,
JARID2, PCSK1, SLC19A3, MGMT, SPMIP8, CRTC2, APOA2, FHIP1A, CXCR1, CLDN25, TCEAL9, LHCGR, RIPOR2, SFI1, PLEKHA7, GPR18, SMIM18, CDH23, MAPK1, GNAI3, FREM2, ZNF585B, ZNF319, SNTG2, MTERF4,
OTUB2, KCNH3, NUTM1, SGCD, CTSV, CHI3L2, OR2J3, DEGS1, ARMC1, PRR23C, GALNT16, TMEM31, RNF215, NCMAP, GBP1, RFPL2, TMX4, OLAH, PRAMEF20, TEX55, PRKD3, SERPINI1, NECTIN1, NAT14, KRT74,
CCT6B, AFAP1, IL12A, ASPDH, VSIR, GSTM4, CLINT1, LDLRAD3, NRL, SLC16A9, LGI1, SCARF1, TRIM7, PLA2G5, FADS1, CRACDL, BRD3, GPR52, XPO7, USP20, FAM221A, GGA2, KLK4, ZNF835, TRIM63,
APOOL, BSPRY, TNS1, RAG2, RAB31, CANX, OR7C1, SLC33A1, ROBO4, ITPRID1, KRTAP20-2, CDYL, DHX40, TMEM190, TBX19, C1orf94, NTN3, C12orf71, SCGN, VMO1, RFX4, NOXRED1, CYP4A11, S1PR4, FAM209B,
FOXL1, FSIP2, SLC39A1, ANKRD31, TST, SEC24D, FAM174B, TUBA8, COMMD1, TXLNB, IL25, ZNF506, FBXW8, POU4F2, PKP1, TAAR5, KMT5B, CDO1, MYBPHL, SLC24A1, IP6K1, FAM78B, CA1, SERINC2, NEDD9,
TPSAB1, PDZD7, TTC22, LRRC18, GLIPR2, FUT4, CCN2, EPN2, HNRNPDL, CCNDBP1, TMPRSS4, ADCY1, AVPR2, VXN, DNAJC7, NOMO1, TGM1, HBD, ELOA, OVGP1, SPINK5, CEP43, MAGEA4, OTOL1, CCDC40,
KAZALD1, KCNG1, RCN1, TENM3, RREB1, TERF2IP, PXDNL, FBXW10B, RTBDN, EDARADD, BDKRB2, MED25, MAGEB5, ZNF808, LRRTM3, FOXJ1, KLF14, PLG, RGS14, ANXA9, RPH3AL, TMEM263, CRYGB, CCDC17, TMEM130,
GPAM, PAGE5, PPP2R2A, PRKCE, CEACAM3, GRB14, CLPS, PPTC7, KCTD4, CHAT, TTLL11, MRM3, AIF1, FAM20A, SLC6A9, METTL2B, OR5AN1, WFDC10A, GALNT3, UBLCP1, EMC2, HYCC1, PDE2A, SLC22A11, IFNLR1,
RIC8B, ADRA1A, NKAIN1, ZNF280B, OTP, HACL2, POFUT1, ZNF655, KIAA0408, SSBP2, KCND3, KLHL22, NBEAL1, SRSF5, TAS2R16, RIC8A, TPM4, PDE6H, LPAR3, PPP4R4, SMPD1, LPAR4, SPRR3, MICB, MEOX2,
ZEB2, KCNB1, TARBP1, SCGB3A1, TEX38, RALBP1, DUSP9, STARD8, TMEM41B, CACNB4, THRSP, PCED1B, TASL, CAPZA3, ACOT2, NBEA, LCN9, UTP14C, VWC2L, STX6, FBXW12, PSENEN, CNGB1, ATXN7L3, CFB,
MORC1, ZNF845, PHLPP1, ATP1A4, TCAP, RTL8A, PLBD2, ITLN1, C1S, NRCAM, PDGFC, B9D1, GRAMD4, DCAF11, VAMP8, DUSP23, SLC25A52, ZNF543, CD70, KIF3A, PIP, PARP3, SLC22A17, KIAA0319L, FNDC5,
ZBTB49, SLC15A2, RNF133, PTPDC1, CARD19, OR5W2, NFE2L1, GALT, TBXA2R, PSD, ROR2, OR6N1, CA3, IQSEC2, TRIM26, LRRC71, PNMT, SNX11, REG4, ZNF397, POGZ, C22orf15, CHN1, SNX31, HORMAD1,
OR5J2, KRT39, SEMA4D, MED16, FBRSL1, PTH2R, NR1H4, SLC38A4, SLC52A1, RPS6KA3, SLCO4C1, GPBP1L1, C5orf47, MRI1, KPRP, PCDHB3, MS4A14, SLC4A5, EIF2AK2, SH2D1B, MACROD2, CA9, CDKL4, CTBP2, OR5B21,
ANKRD65, SLC38A12, ARG1, TM6SF1, CPE, MMACHC, ZNF565, RYR1, KIAA0513, FIGLA, BNC1, GNA13, OR51B5, BOLA3, NAGA, ZNF37A, MAT1A, MAP1LC3B, POMT1, SOX9, RRAGD, CNTNAP1, CCDC190, FCAR, MTX3,
ZNF550, INVS, RPUSD3, CCN4, ZNF641, SMS, SLC25A44, CEP68, POU2AF2, SLC35D2, TM4SF4, MPP2, LARP1, AHSP, NIPAL3, BTNL9, SLC35E1, ALLC, UBAP2L, ETV6, PCDHGA5, PAXIP1, C16orf96, TM7SF2, PCLO,
EFNA2, ATP9A, GOLGA6D, RNF182, ALG3, MAS1, NCOA1, SPMIP3, MARCHF3, KIAA0930

Link: https://depmap.org/portal/cell_line/ACH-000579
